# rectum lumen

Organism: Mus musculus
Source: Alliance of Genome Resources curated wild-type expression
Aspect: anatomical structure

Genes expressed here (11):
- Atp1b1 (ATPase, Na+/K+ transporting, beta 1 polypeptide): (TS23, RNA in situ) PMID:21267068
- C1galt1 (core 1 synthase, glycoprotein-N-acetylgalactosamine 3-beta-galactosyltransferase, 1): (TS23, RNA in situ) PMID:21267068
- Ca2 (carbonic anhydrase 2): (TS23, RNA in situ) PMID:21267068
- Cdca7l (cell division cycle associated 7 like): (TS23, RNA in situ) PMID:21267068
- Clca1 (chloride channel accessory 1): (TS23, RNA in situ) PMID:21267068
- Gne (glucosamine (UDP-N-acetyl)-2-epimerase/N-acetylmannosamine kinase): (TS23, RNA in situ) PMID:21267068
- Nipal3 (NIPA-like domain containing 3): (TS23, RNA in situ) PMID:21267068
- S100a14 (S100 calcium binding protein A14): (TS23, RNA in situ) PMID:21267068
- Serpina1b (serine (or cysteine) preptidase inhibitor, clade A, member 1B): (TS23, RNA in situ) PMID:21267068
- Serpina1c (serine (or cysteine) peptidase inhibitor, clade A, member 1C): (TS23, RNA in situ) PMID:21267068
- Serpina1e (serine (or cysteine) peptidase inhibitor, clade A, member 1E): (TS23, RNA in situ) PMID:21267068

Identifier: EMAPA:18388
Parent terms: part of rectum
